Organism: Homo sapiens
Source: Enrichr library Rare Diseases GeneRIF Gene Lists
Set type: genes associated with a disease
Resource: https://www.ncbi.nlm.nih.gov/gene/about-generif

Genes (16):
- CCL5 (C-C motif chemokine ligand 5)
- CHIT1 (chitinase 1)
- COMT (catechol-O-methyltransferase)
- CR1 (complement C3b/C4b receptor 1 (Knops blood group))
- CXCL8 (C-X-C motif chemokine ligand 8)
- CXCR2 (C-X-C motif chemokine receptor 2)
- CYP17A1 (cytochrome P450 family 17 subfamily A member 1)
- CYP19A1 (cytochrome P450 family 19 subfamily A member 1)
- CYP1B1 (cytochrome P450 family 1 subfamily B member 1)
- HSD3B1 (hydroxy-delta-5-steroid dehydrogenase, 3 beta- and steroid delta-isomerase 1)
- IL10 (interleukin 10)
- IL12B (interleukin 12B)
- IL12RB1 (interleukin 12 receptor subunit beta 1)
- MMP9 (matrix metallopeptidase 9)
- NOS2 (nitric oxide synthase 2)
- THBS4 (thrombospondin 4)

Set: Nocardiosis
